Organism: Rattus norvegicus
Source: miEAA, miRTarBase mature

microRNAs (1):
rno-miR-378a-3p

microRNA set: Actn4
